# PURG

Organism: Homo sapiens
Source: miEAA, miRTarBase mature

microRNAs (38):
hsa-miR-25-3p hsa-miR-466 hsa-miR-5011-5p hsa-miR-92b-3p hsa-miR-4662a-3p hsa-miR-4789-3p hsa-miR-590-5p hsa-miR-29c-3p hsa-miR-92a-3p hsa-miR-942-3p hsa-miR-19a-3p hsa-miR-4295 hsa-miR-186-5p hsa-miR-100-3p hsa-miR-4643 hsa-miR-4671-3p hsa-miR-122b-5p hsa-miR-301a-3p hsa-miR-19b-3p hsa-miR-5579-3p hsa-miR-190a-3p hsa-miR-3666 hsa-miR-4802-3p hsa-miR-21-5p hsa-miR-1279
hsa-miR-32-5p hsa-miR-5700 hsa-miR-454-3p hsa-miR-130b-3p hsa-miR-448 hsa-miR-363-3p hsa-miR-1277-5p hsa-miR-4473 hsa-miR-581 hsa-miR-367-3p hsa-miR-130a-3p hsa-miR-6507-5p hsa-miR-301b-3p
